Erysipelas
Homo sapiens, Harmonizome dataset DisGeNET Gene-Disease Associations

Link: https://www.disgenet.org/browser/0/1/0/C0014733
Set type: disease
Association: gene-disease associations curated from genetic association studies
Measurement: genetic association by data aggregation from genome-wide association and other genetic association studies

Genes (17):
ADAMTS3 CAT CCBE1 CCL11 CCL4 FAT4 FLT4 GJC2 KIF11 MEFV NOD2 SOD1 SOD2 TNFRSF1A TNFSF10 VEGFA VEGFC
